Cynomys mexicanus: curated Gene Ontology annotations
Source: UniProt-GOA
Evidence codes: ISS sequence or structural similarity

mitochondrial inner membrane (cellular component, GO:0005743)
- MT-CYB (Cytochrome b): located in, ISS
